GO term: glutamate-cysteine ligase activity
Species: Escherichia coli K-12
Database: Gene Ontology annotations
Description: Catalysis of the reaction: L-cysteine + L-glutamate + ATP = L-gamma-glutamyl-L-cysteine + ADP + 2 H+ + phosphate.
Identifier: GO:0004357
Parent terms: is a acid-amino acid ligase activity
Aspect: molecular function
Evidence codes: IBA biological aspect of ancestor; IDA direct assay; IEA electronic annotation

Genes annotated directly (2):
- gshA (glutamate--cysteine ligase): enables, IDA PMID:2895925; IEA; IBA
- ybdK (putative glutamate--cysteine ligase 2): enables, IDA PMID:15211520; IEA
